Organism: Saccharomyces cerevisiae
Source: TFLink, small-scale evidence

Targets (4):
- FLO11 (Flo11p): northern blot,quantitative reverse transcription pcr,reverse transcription pcr [Yeastract]; PMID 11046133, 20333241, 24170807, 18202364, 20382833
- MSB2 (Msb2p): quantitative reverse transcription pcr [Yeastract]; PMID 24170807, 20333241
- XRN1 (chromatin-binding exonuclease XRN1): quantitative reverse transcription pcr [Yeastract]; PMID 29465287, 24170807
- HO (Hop): chromatin immunoprecipitation assay,electrophoretic mobility shift assay,northern blot,reverse transcription pcr [Yeastract]; PMID 8625408, 21840992, 11171979, 16314178, 24170807, 25352596

Transcription factor: ASH1 (DNA-binding transcription repressor ASH1)
